Organism: Mus musculus
Source: Gene Ontology annotations
Aspect: biological process
Evidence codes: IDA direct assay; IEA electronic annotation; IEP expression pattern; ISO sequence orthology

Genes annotated directly (5):
- Hes1 (hes family bHLH transcription factor 1): involved in, IEP PMID:15821257
- Angpt1 (angiopoietin 1): acts upstream of or within, IDA PMID:11507774 | involved in, ISO; IEA
- Tek (TEK receptor tyrosine kinase): involved in, ISO
- Notch1 (notch 1): involved in, IEA
- Angpt2 (angiopoietin 2): involved in, ISO; IEA

Further genes annotated to more specific terms (17):
- Acta2 (actin alpha 2, smooth muscle, aorta)
- Aqp1 (aquaporin 1)
- Bmp4 (bone morphogenetic protein 4)
- Cd34 (CD34 antigen)
- Edn1 (endothelin 1)
- Ednra (endothelin receptor type A)
- Egr1 (early growth response 1)
- Foxc2 (forkhead box C2)
- Gpr4 (G protein-coupled receptor 4)
- Notch2 (notch 2)
- Notch3 (notch 3)
- Osr1 (odd-skipped related transcription factor 1)
- Pdgfb (platelet derived growth factor subunit B)
- Pdgfra (platelet derived growth factor receptor, alpha polypeptide)
- Pdgfrb (platelet derived growth factor receptor, beta polypeptide)
- Pecam1 (platelet/endothelial cell adhesion molecule 1)
- Tcf21 (transcription factor 21)

GO term: glomerulus vasculature development
The biological process whose specific outcome is the progression of a glomerulus vasculature from an initial condition to its mature state. This process begins with the formation of the glomerulus vasculature and ends with the mature structure. The glomerulus vasculature is composed of the tubule structures that carry blood or lymph in the glomerulus.
Identifier: GO:0072012
Parent terms: is a blood vessel development; is a kidney vasculature development; part of glomerulus development
Child terms with annotated genes: glomerular endothelium development (6); glomerulus vasculature morphogenesis (6); glomerular mesangium development (8); metanephric glomerulus vasculature development (7)
